LINC00958
Homo sapiens, miEAA, NPInter mature

microRNAs (136):
- hsa-miR-96-5p
- hsa-miR-151a-3p
- hsa-miR-202-3p
- hsa-miR-301b-3p
- hsa-miR-378f
- hsa-miR-526b-3p
- hsa-miR-1306-3p
- hsa-miR-486-3p
- hsa-miR-4306
- hsa-miR-520d-5p
- hsa-miR-6504-3p
- hsa-miR-7-2-3p
- hsa-miR-218-1-3p
- hsa-miR-423-5p
- hsa-miR-374a-3p
- hsa-miR-7153-5p
- hsa-miR-302e
- hsa-miR-493-5p
- hsa-miR-18b-5p
- hsa-miR-100-5p
- hsa-miR-106a-3p
- hsa-miR-371a-3p
- hsa-miR-760
- hsa-miR-1224-3p
- hsa-miR-302d-3p
- hsa-miR-520e-3p
- hsa-miR-4735-5p
- hsa-miR-382-5p
- hsa-miR-6866-3p
- hsa-miR-138-2-3p
- hsa-miR-494-3p
- hsa-miR-130b-3p
- hsa-miR-188-3p
- hsa-miR-495-3p
- hsa-miR-520b-3p
- hsa-miR-378c
- hsa-miR-506-3p
- hsa-miR-4295
- hsa-miR-324-3p
- hsa-miR-106b-3p
- hsa-miR-892c-3p
- hsa-miR-186-3p
- hsa-miR-1298-5p
- hsa-miR-296-3p
- hsa-miR-93-3p
- hsa-miR-378d
- hsa-miR-378i
- hsa-miR-590-3p
- hsa-miR-33b-3p
- hsa-miR-520c-3p
- hsa-miR-200b-5p
- hsa-miR-185-3p
- hsa-miR-613
- hsa-miR-200c-3p
- hsa-miR-665
- hsa-miR-33a-3p
- hsa-miR-199b-5p
- hsa-miR-340-5p
- hsa-miR-370-3p
- hsa-miR-365b-3p
- hsa-miR-532-3p
- hsa-miR-4676-3p
- hsa-miR-542-3p
- hsa-miR-302a-3p
- hsa-miR-326
- hsa-miR-31-5p
- hsa-miR-543
- hsa-miR-18a-3p
- hsa-miR-454-3p
- hsa-miR-149-3p
- hsa-miR-5688
- hsa-miR-211-3p
- hsa-miR-373-3p
- hsa-miR-330-3p
- hsa-miR-147b-3p
- hsa-miR-433-3p
- hsa-miR-19b-1-5p
- hsa-miR-21-3p
- hsa-miR-520a-5p
- hsa-miR-519d-3p
- hsa-miR-422a
- hsa-miR-190b-5p
- hsa-miR-6835-3p
- hsa-miR-378b
- hsa-miR-339-5p
- hsa-miR-204-3p
- hsa-miR-146b-5p
- hsa-miR-375-3p
- hsa-miR-9-5p
- hsa-miR-154-3p
- hsa-miR-6893-3p
- hsa-miR-378a-5p
- hsa-miR-142-3p
- hsa-miR-181b-3p
- hsa-miR-376a-3p
- hsa-miR-376b-3p
- hsa-miR-217-5p
- hsa-miR-429
- hsa-miR-378h
- hsa-miR-214-5p
- hsa-miR-199a-5p
- hsa-miR-1197
- hsa-miR-372-3p
- hsa-miR-212-5p
- hsa-miR-301a-3p
- hsa-miR-452-3p
- hsa-miR-485-3p
- hsa-miR-146a-3p
- hsa-miR-4262
- hsa-miR-369-3p
- hsa-miR-27b-3p
- hsa-miR-378e
- hsa-miR-670-5p
- hsa-miR-190a-5p
- hsa-miR-6884-5p
- hsa-miR-3666
- hsa-miR-374b-3p
- hsa-miR-4644
- hsa-miR-5590-3p
- hsa-miR-129-2-3p
- hsa-miR-487a-3p
- hsa-miR-3064-3p
- hsa-miR-490-3p
- hsa-miR-140-3p
- hsa-miR-331-3p
- hsa-miR-3129-5p
- hsa-miR-1271-3p
- hsa-miR-130a-3p
- hsa-miR-145-3p
- hsa-miR-342-3p
- hsa-miR-129-5p
- hsa-miR-135b-5p
- hsa-miR-302b-3p
- hsa-miR-182-3p
- hsa-miR-365a-3p
- hsa-miR-20b-3p
